Organism: Homo sapiens
Source: Harmonizome dataset CCLE Cell Line Gene Expression Profiles
Set type: cell line
Association: gene-cell line associations by differential expression of gene across cell lines
Measurement: gene expression by microarray

High expression (970):
LRRC4, CARMIL3, L3MBTL4, OR7A5, PRMT9, FAM170B, POMGNT2, TCEA2, SPO11, LOC285692, POU2F2, TRMT5, NPAT, RAB39A, PNKD, EHD3, TRIM61, L2HGDH, NDC1, FBXO41, MPHOSPH10, TRAV21, TLR9, LOC100505622, POLR2A,
FCRLB, LIPE, IQCF6, RACGAP1P1, DNAI1, MOB1A, WNT9B, MYBPH, MMP11, SLC6A16, IZUMO4, EED, SIGLEC10, LINC00862, GPR61, WDFY4, DMAC2L, SIK2, TMEM135, ENHO, PPP2R1B, TTLL13, GARIN5B, DNAAF10, PPP6R1,
CBLL2, AASDHPPT, HTR3A, MRE11, MSANTD4, ACAT1, UNC79, CDC40, ZBTB25, CHCHD10, ANKRD16, ALOX5, RXFP3, LOC100506379, OPRL1, NLRP4, LINC00305, FCGR2B, NAPSB, PDGFD, NAF1, CEP295, DZANK1, MAST2, DNAJB8,
CDH22, LOC339593, ZNF665, DLGAP1, DEFB125, OR11A1, LSM6, LOC339166, FANCM, LILRP2, PNO1, KLHL40, VAMP1, ZPBP2, RAP1GDS1, VRK1, TMCO6, C19orf47, MED17, LINC00309, BEND2, GJA10, MNAT1, GSX2, PMCHL2,
ANKRD34A, ATXN8OS, SNTA1, C11orf65, MEGF9, ZBTB26, RGL4, FCRL2, GNG2, THAP11, ESR2, GARIN1A, LACRT, LAP3, R3HDML, MRPS31, CEND1, C17orf78, OTUD4, MAPRE2, CHRD, DLGAP3, RFC3, HECW1-IT1, KHDRBS2,
ANAPC4, GON7, LOC100507330, HECA, LOC148696, YY1, MYPOP, METTL21A, SFXN2, SPATA31F1, C1orf220, CUL5, BCL6, HTR1A, ATG2B, FNDC1, TAAR8, MAPK10, NIM1K, GPR75, METAP2, AFF2, TRAV26-2, MS4A12, ATOSA,
CWF19L2, ZNF8, CHD8, KRTAP4-6, KLHL11, ARHGEF37, CHORDC1, TOX2, NLGN4X, KCNMB4, LOC285889, APOBEC3D, ZNF480, TNNI1, LDHAL6B, SLX4, LOC100507443, ADORA2A-AS1, AP5M1, FAM221B, SLC35G3, DDIAS, TOB2, PLCG2, RAD51B,
CCT4, MAP4K1, AVPR2, THPO, IGKV1D-8, UMOD, ALKBH8, TANK, TXLNG, NUMBL, CD3G, NOP9, LOC339298, RMND5A, ITSN2, TXLNB, GAB4, PLK4, PDZRN4, PALD1, ATE1, LRRK1, PCDHGC3, CCL21, TBXT,
LOC100506675, BFSP2, PPID, MAT2A, KLHL18, ICA1L, TRBV10-2, ZNF586, SRRM5, OR52A1, SPMIP3, GFRA4, PRKCG, PROX2, RNF19B, DISC1, ORC2, GCFC2, HTRA4, NOP14-AS1, ZNF619, LINC01599, MCUB, CRIP3, LMOD2,
MGAT5, CELA2A, ELMO2, SPATA45, RTRAF, SGF29, ITPKB, RBM45, RLN3, ZNF142, LOC100506207, SWSAP1, GNGT2, SPAM1, LOC100507634, MYO9A, CDV3, CRACR2A, POU2AF1, NSMCE4A, SAMD4A, KIAA0586, RASGRF1, MTHFD1, HSPA14,
P2RY13, ZNF71, LRR1, LHPP, GHSR, SPAG11B, ZNF81, TRANK1, PTCD2, ZNF18, CCDC78, MAMLD1, GPAM, ZNF460, REXO6P, ZC3H12D, MAP10, SPATA42, ELL3, PRMT5, LDAH, SAMD15, SS18L2, GASK1A, GCH1,
GPR18, POLD1, LIPT1, TRPC5, CCSER1, DRICH1, ACAP2, LOC100129034, CENPM, AHSA1, MASP2, DNAAF2, PXK, MAP9, CSK, LOC729506, KCNK12, CD37, TMED8, NTSR2, EML6, HAGHL, CCT7, SMARCB1, NCAPG,
LOC100506124, ZNF160, RPGRIP1L, ATP2A1, LOC440704, BRAF, RFC4, ADSL, VCPIP1, MKNK2, ZC3H8, PRLHR, ZNF701, MTMR8, FCRL1, KIAA1210, P2RX3, MAGEB4, UCP3, PLEKHA8, OSBPL10, PIK3CD-AS1, WDTC1, JADE2, LOC100507250,
TFEB, TRMT44, GUSBP5, RGS8, PPP1R12C, LOC339666, TG, GNB3, KCNV2, ZNF584, BORCS6, TDP1, CDC45, RDH8, MAPDA, ETFDH, PRPSAP2, NGDN, PKD1L1, CEP68, POM121L12, LINC00304, SPX, FAM218A, MTA3,
VSX1, VPREB3, CBARP, PHF8, GTF3A, LTA, A4GNT, BCAS4, PLG, PITX1, MED26, IGSF11-AS1, ZNF839, CXXC1P1, CD1C, CRYBB3, GCGR, LOC286359, ZNF710, ZNF324B, ACE, ZSWIM3, TRIM42, ENDOU, COL27A1,
TDRD6, ATM, HMCES, CCER1, CCDC63, KRT76, TMEM18, C9orf78, FYTTD1, TTC41P, RBFA, CENPC, PNOC, INVS, LINC00487, SNX22, CNOT3, ASF1A, ZNF600, POU5F2, BTNL2, SERPINA9, LDB3, GPHB5, CNOT10,
RIOX1, ZBTB35, TIPIN, RPS6KL1, AQP8, AGL, LOC100505784, LY86, TMEM192, WDR4, LRRC46, MTMR12, SIAH2, TRAF3, NUP37, LOC100289098, ZSCAN1, DUSP11, ATP1A1, SYVN1, MAP1LC3C, CRNN, CHMP4A, PIGH, PTPRT,
OR52D1, LOC100505811, LRIT1, LINC00588, PPP1R3E, MILR1, QTMAN, CWC15, CST8, HAUS2, XCR1, SLC10A3, FCRLA, KBTBD8, KLKB1, LOC100289092, MTCL2, ZSCAN20, MSI2, SCGB1C1, IQCF5, IMP4, OR1Q1, TUBA4B, ZNF611,
WDR54, POLD4, ZC3H13, LOC100505853, CHRNE, DDX10, ADM5, CPLX3, MARS2, TRAV16, OTUD5, RHOBTB2, HAO2, RBM38, TOP1, TREX1, TEKT1, ANAPC10, ZNF865, INO80C, AFTPH, KCNK16, DSG1, GARIN3, NFATC1,
NT5C1B, USP19, APC, YAF2, ZKSCAN7, PPARGC1B, RPP38, TPCN2, LOC285768, TNFRSF10A-DT, IQCF1, SPATA3, RNASEH2C, TFDP3, PRSS37, BTBD6, RTN4IP1, SSTR2, SRSF8, GEN1, TNF, ZFAT, SLC25A12, GMIP, CFAP65,
DAOA, TEX12, NEU3, TAS2R3, ACTL10, SLC4A1, CLRN1, POLR3G, TRIM41, FAIM, ADAM18, EDDM3A, FUT2BP, LOC100652972, RGS19, SMIM14, FCN2, ZFAND4, ANKRD44, RABGGTA, SENP5, CAMP, SLC4A5, OR1G1, EEPD1,
DLEC1, FBXO33, NUDT7, ELAC2, CASP9, DDX20, CD180, GLMN, GPN2, VWA5B1, PUS10, FFAR1, MOG, TXNL4B, ASMT, CIDEA, TUSC2, HIGD1B, CEP78, KCNK7, OR7A17, PPP3R2, GH1, C16orf46, LGALS14,
FAM167A, SAA3P, SLC22A13, NR1I3, TMC2, CCNK, AQP2, TBCCD1, LOC100506274, RRH, APH1B, BRCA1, RAB40A, TTC7A, WAS, TAF4B, MCM5, CREBZF, TMEM207, ALMS1, USP34, KLHL10, EIF5, KIF5A, CRTC2,
USP2, FAM76B, ADORA2A, HK3, KCNIP2, WRN, TRIM54, FAM47B, MGAT3, TREH, RUBCN, CCDC17, ZNF717, ABI3, TUBA8, ST6GAL1, ABHD14A, TTLL10, PRKCE, MARCHF8, FOXP1, HECTD1, DCUN1D5, RAB30, GDPD5,
TMEM126B, IGHV2-5, SOBP, PACS1, SLC25A15, NPAS1, BDH1, SMG7, CPB1, EPPIN, ZNF70, LYRM7, RGS13, ST7-OT4, LIMD2, MTFR2, GUCY2F, UTP3, GALNT8, SLC26A1, IRAK1BP1, DTX1, GFOD2, HLA-DRB6, SLC12A3,
CCDC12, ZNF366, OVOL3, TRMT10C, TMEM216, ITPRIPL1, DDHD1, OR10J1, MIXL1, PTPN18, BAZ1A, PGBD4, R3HCC1, DEFB123, SLURP1, ATIC, LINC01816, IKZF5, ARID4A, LOC339352, CTDP1, PKIG, JAKMIP2, CHD3, IRF8,
ARHGAP44, KLK14, AKR7A2, SAMD1, GP1BA, NEUROG2, DDI1, XRCC3, SIGLEC16, ATP9B, CDC42BPG, JARID2-AS1, LOC100506446, KCNE5, TRAIP, TLR1, LINC00593, AGO3, LIPI, FBXO38, ANKRD26, KPNA3, RFXANK, FBXO4, CAV3,
SLBP, WDCP, GNAS-AS1, PNP, PIK3CG, CCL17, PLEK, LOC401442, OR5V1, PRPS1L1, FERD3L, DORIP1, ALG13, KTI12, COMMD8, LOC284837, NUFIP1, KRTAP4-7, TTC27, NSD1, CCDC106, GART, LOC400620, BCL2L12, KLHDC2,
LOC100505501, UCHL5, GAL3ST2, ZNF415, ZFP69, ZNF211, IGLV9-49, KHDC1, ZNF787, C20orf141, KCNJ5, DYDC1, SOFU1, ZGLP1, MTFMT, SRRT, LINC02907, IRAK4, LOC100128176, TBC1D22A, ZNF804A, TYMSOS, RPUSD2, PEBP4, SLC5A10,
SHCBP1L, PATE2, MRTFA, ENTPD5, SLC25A46, WDR27, OCLM, TOP3B, C22orf42, YTHDF2, ASMTL, SMIM21, PROSER3, C10orf55, SARM1, FKBP3, ANKRD34C, APOB, OR10A4, COMTD1, ZNF777, AFG2B, SERPINA4, TFAP4, SETD3,
DHX34, PHF6, EPB42, RALGPS2, SLC25A27, ASMTL-AS1, ZNF891, GFOD1, LOC286370, PTPMT1, VCPKMT, FAM120B, CTXN3, PABPC1L2B, KIF2A, HTR4, GRHPR, ABCE1, EAF2, DMRTC2, GNLY, NUP98, CNPPD1, TTLL4, SLC25A33,
KCNJ1, CD27, LOC100130100, L3MBTL2, GALNT1, ADCY3, LOC100507006, USP45, CDC20B, DDX24, NOP2, TMEM196, HAUS8, MIS18BP1, MROH2B, PRR30, GTF2E2, IFNA2, CCDC138, PLA2G2E, E2F4, LINC00299, HRH3, ARSF, MAP4K2,
KLRG1, HSPBP1, SYNGAP1, MEN1, SLC9A1, TMEM38B, HIKESHI, HAUS3, NOP14, PCDHGA9, CD79B, UBE3D, TRMT61A, C18ORF21, S100Z, IQCF3, DOK3, LAMTOR5, CNTRL, DNASE1L2, DGUOK, TSLIG2, SCLT1, HMMR, SRF,
CDKL5, LOC100506571, BSN-DT, PSMA3, RIPOR2, ASPHD2, PER3P1, INTS9, BRWD3, LOC283856, BLM, SMARCD1, IGSF6, LOC285593, TCEANC2, ME2, MTERF1, MAP2K6, ANGPTL3, FLNB-AS1, WDR12, GPR32, RFPL3, STK17B, TEX35,
MROH9, LGALS13, PRM1, RASGEF1C, NRDE2, LOC284798, LORICRIN, OSGEP, SMIM19, DUSP12, RAPGEF6, GINS3, ZNF137P, ZNF407, ITIH4, D2HGDH, ZNF383, CCDC33, TMEM107, FBXO10, USF3, POLR3E, SPMAP2, DKK4, MBD2,
PYDC1, C11orf86, LY6G6E, FIZ1, EPS15L1, ZSCAN22, PRKCD, MROH2A, PCDH11X, IFT74, TBATA, FTO, CEP57, NT5M, KCNN3, PRCD, ETFB, MMAA, LINC00486, OR1D2, TNXB, ENTPD4, ATP2A3, ZNF596, ADM2,
MOAP1, KCNQ1DN, GFER, CHRM5, SLC36A4, ACTR8, LDLRAD4, IRF3, RFTN1, TRERF1, PLEKHA2, PLEKHG7, FNDC8, PNPT1, SHISA6, ERICH4, CNOT9, ABCA11P, SGSM3, CELA3A, TBCC, IFNG, C2CD3, LINC00482, TSACC,
RASGRP1, ROBO2, MRO, TNFRSF13C, TPRKB, CHIT1, ALOX15, MTX2, SMIM12, IKBKE, HSPH1, PTH, CAND2, PCBP1, LY86-AS1, CNST, COA8, OMA1, RBM28, IGKV4-1, CD19, DEFA6, TAF1D, OR2J2, ZNF169,
TCP11, ANKRD18A, ATG10, GRM2, SNORA25, BMX, CCL4, TAF1L, SH3BP1, SMAD2, E2F5, ACD, PSORS1C2, SYPL1, CD247, LOC100128554, CCT8, RNF168, STOX1, IRAG1-AS1

Low expression (254):
ANXA2P3, PKP4, RIC8B, GIPC1, SERAC1, PRKCI, PCCA, SUB1, CHD2, MACF1, SSBP3, RNF19A, SGMS1, MYO1E, MARVELD1, PDE8A, DCTD, CCSAP, WDSUB1, JADE3, SOCS5, ZBTB21, IRF2BP2, ARMCX5-GPRASP2, CDYL,
ULK1, HARS2, GAB2, TP53BP2, IER2, B4GALT5, TMOD3, USP3, GNA12, LIMS1, GSE1, ZHX1, PACSIN2, GALNT2, REEP3, PLEKHA8P1, ZFAND3, SLC38A2, LOC100507277, CHPT1, SETD1B, DNAJC1, DLGAP4, ZNF695, SH3RF1,
FNIP2, KCTD3, ARHGAP12, MREG, YPEL5, PRKCZ, CREB3L2, PRXL2B, CLOCK, ZNF223, NPLOC4, CILK1, WDFY1, BAZ2B, TIMM22, RIPOR1, SRXN1, DNAL4, UXS1, SESTD1, SELENOW, YBX3, LOC100506497, CARD19, SSR2,
NCK2, ZNRF1, H1-0, LOC93622, KLF10, SPHAR, APP, KIF1B, COMMD7, CRY1, ADA, ZCCHC14, BCL9L, DSTN, BHLHE40, LUZP1, BMP2K, PPP3CC, ZNF217, RAVER2, SIAH1, ANO6, DSTYK, CD59, CAPN2,
CORO1C, DNMT3B, TANC1, ANXA4, VPS37B, CREBBP, IGF2R, ACTN1, STK38L, NPTN, TSPAN14, SRPK2, VEGFA, GAS2L3, RNF149, HPCAL1, BMAL1, TEX2, SIAE, BOLA1, DCTN4, ACVR1, CHMP2A, ENC1, LITAF,
PLD6, AVPI1, EEF1AKMT3, CASK, ETHE1, RNF213, LGMN, DOCK7, KLF6, FNDC3B, SLC41A1, SIK3, PYCR1, VANGL1, HS2ST1, S100A5, ATXN1, P3H4, HEXIM1, ACSS2, OPTN, CTDSP2, ABHD5, TSPAN4, TM9SF3,
GPD2, MAP4K3, RAB4A, PPP3CA, YOD1, TSPO, PRNP, SEPTIN8, ANXA2P2, ZBTB8A, ANXA2, SLC19A2, PERP, B3GALNT2, IL6ST, PLXNB2, GALNT10, GCA, AHNAK, PRELID2, CYFIP1, RHOBTB3, SEPTIN10, CST1, CEMIP2,
SOCS6, CHCHD6, NIPSNAP3A, ARMCX5, SMCO4, IBSP, CCDC50, BMAL2, ARCN1, MARCKS, INPP4A, RYK, TXNRD3, ETV6, KNOP1, ZNF664, CERS6, MSANTD2, BRI3, ZMYND11, MPL, SRP68, STXBP4, LPIN1, RELL1,
BMPR2, CPOX, RYBP, CMTM4, ADAM5, KCTD21, TRIO, ZSWIM6, CAPNS1, SLC22A5, IER5, WWC3, USP53, STT3A, CHST12, MAP4K4, ZFAS1, JMY, RPL15, COPZ1, MTCL1, MID1IP1, UNC13B, RAC1, THNSL1,
KANK2, PPFIBP1, PPIA, ZNF77, ANKRD9, NAB1, EPS8, FAM117A, MAGI3, HTR7P1, TMSB10, EFR3A, STK3, IGF1R, SDCBP, WDR31, TBC1D23, SRD5A1, DCBLD1, FNBP1L, TARS1, MAP3K20, LZTFL1, MED13L, GTF2IRD1,
CTSB, NUDT16, ALDH3A2, CFTR

Gene set: OCILY10
cell line derived from haematopoietic_and_lymphoid_tissue (Cancer Cell Line Encyclopedia)
